Organism: Danio rerio
Source: Alliance of Genome Resources disease annotations
Evidence codes: IEA electronic annotation

Associated genes (12):
- cfb (complement factor B): implicated via orthology, IEA based on CFB (Hsa)
- htra1a (HtrA serine peptidase 1a): implicated via orthology, IEA based on HTRA1 (Hsa)
- bfb (complement component bfb): implicated via orthology, IEA based on CFB (Hsa)
- cfbl (complement factor b, like): implicated via orthology, IEA based on CFB (Hsa)
- c3a.2 (complement C3a, tandem duplicate 2): implicated via orthology, IEA based on C3 (Hsa)
- c3b.1 (complement C3b, tandem duplicate 1): implicated via orthology, IEA based on C3 (Hsa)
- htra1b (HtrA serine peptidase 1b): implicated via orthology, IEA based on HTRA1 (Hsa)
- c3a.1 (complement C3a, tandem duplicate 1): implicated via orthology, IEA based on C3 (Hsa)
- c3b.2 (complement C3b, tandem duplicate 2): implicated via orthology, IEA based on C3 (Hsa)
- c3a.6 (complement C3a, tandem duplicate 6): implicated via orthology, IEA based on C3 (Hsa)
- c3a.4 (complement C3a, tandem duplicate 4): implicated via orthology, IEA based on C3 (Hsa)
- c3a.3 (complement C3a, tandem duplicate 3): implicated via orthology, IEA based on C3 (Hsa)

Disease: age related macular degeneration 7
An age related macular degeneration conferred by variation in the HTRA1 gene on chromosome 10q26.
Identifier: DOID:0110019
Synonyms: ARMD7
Parent terms: is a age related macular degeneration
